regulation of cytoplasmic translation
Sus scrofa, Gene Ontology annotations

Any process that modulates the frequency, rate or extent of cytoplasmic translation.

Identifier: GO:2000765
Parent terms: is a regulation of translation
Regulates: regulates cytoplasmic translation
Child terms with annotated genes: regulation of cytoplasmic translational initiation (7); regulation of cytoplasmic translation in response to stress (1); negative regulation of cytoplasmic translation (10); positive regulation of cytoplasmic translation (14)
Aspect: biological process
Evidence codes: IEA electronic annotation

Genes annotated directly (3):
- PRRC2A (proline rich coiled-coil 2A): involved in, IEA
- PRRC2C (proline rich coiled-coil 2C): involved in, IEA
- DHX9 (DExH-box helicase 9): involved in, IEA

Further genes annotated to more specific terms (29):
- YTHDF2 (YTH N6-methyladenosine RNA binding protein F2)
- PIWIL2 (piwi like RNA-mediated gene silencing 2)
- LOC102165761 (heterogeneous nuclear ribonucleoprotein U)
- PAIP1 (poly(A) binding protein interacting protein 1)
- ZCCHC13 (zinc finger CCHC-type containing 13)
- ALKBH3 (alkB homolog 3, alpha-ketoglutarate dependent dioxygenase)
- CSDE1 (cold shock domain containing E1)
- CPEB3 (cytoplasmic polyadenylation element binding protein 3)
- UNK (unk zinc finger)
- NCK1 (NCK adaptor protein 1)
- PABPC1 (poly(A) binding protein cytoplasmic 1)
- CNBP (CCHC-type zinc finger nucleic acid binding protein)
- PKP1 (plakophilin 1)
- RPL13A (ribosomal protein L13a)
- DAP (death associated protein)
- PARP16 (poly(ADP-ribose) polymerase family member 16)
- METTL3 (methyltransferase 3, N6-adenosine-methyltransferase complex catalytic subunit)
- DAPL1 (death associated protein like 1)
- SERBP1 (SERPINE1 mRNA binding protein 1)
- CPEB2 (cytoplasmic polyadenylation element binding protein 2)
- HHEX (hematopoietically expressed homeobox)
- PKM (pyruvate kinase M1/2)
- IGF2BP1 (insulin like growth factor 2 mRNA binding protein 1)
- CPEB4 (cytoplasmic polyadenylation element binding protein 4)
- NPM1 (nucleophosmin 1)
- YBX1 (Y-box binding protein 1)
- NMNAT2 (nicotinamide nucleotide adenylyltransferase 2)
- HNRNPD (heterogeneous nuclear ribonucleoprotein D)
- IMPACT (impact RWD domain protein)
